SALL2
Homo sapiens, Enrichr library BioPlex 2017

Set type: proteins that physically interact with the named protein or belong to its complex
Resource: http://bioplex.hms.harvard.edu/

Genes (21):
ASB3, ASB7, ATG2B, CARD8, CDC16, DSN1, GFPT2, HPS1, L3MBTL1, LHX6, NCAPH2, NR2F2, PRMT2, PSME3, PTCD2, RCCD1, RFPL4B, TUBB3, WDR45, ZC3HC1, ZMYM1
